Organism: Homo sapiens
Source: ChEA3 tissue library, retina
Content: genes co-expressed with the factor in samples of this tissue

Co-expressed genes (300):
PAX5, ATP13A5, NOS3, CTLA4, HLA-DQB1, CD300LB, OR51P1P, PAX1, C6, IL2RG, TAF1L, TTC7B, CEACAM20, RP11-684B20.1, CLEC7A, TNFRSF13B, FASLG, RP11-65B23.3, P2RY13, YWHAQP5, IL2RA, OR2T34, SERPINA13P, RP11-44F14.1, TOPAZ1,
TAL1, HLA-DPA1, EIF3EP2, MTND1P22, MTND5P14, LRTM3, AC083899.1, MTND6P7, SLCO1A2, FCGR2C, KRTAP21-1, PDCD6IPP2, RP11-385D13.1, MTATP6P19, HLA-DRB1, WDR87, PIK3CG, PRKCH, MTND1P26, DNTTIP2, AC016712.1, ICAM2, GNLY, NHSL2, ACBD7,
CD84, CD40LG, FAM153B, MYRFL, CTCFL, OR4F13P, MTND1P8, ECSCR, RP11-91J3.1, GPR4, ERG, MTND4P34, FCN1, HLA-DMA, MTATP6P4, MTCO1P7, CTD-2522B17.8, HMGB1P17, ASB15, MTND5P8, IFI44L, KRTAP5-11, RP11-813B8.1, AC005176.2, SLC17A4,
TMPRSS11BNL, CTD-2521M24.4, MEFV, SIGLEC10, CA6, CATSPER2P1, CLIC2, MS4A7, RGS13, DUX4, OR7A5, OR51Q1, ANKRD20A3P, SERPINA10, TAT, ARHGAP42P4, NBEAP1, NEFMP1, ADCY4, OR1AB1P, IFI27, NLRP11, TIE1, OR10T1P, OR11H12,
FFAR4, C1orf167, UGT2B15, FAM166AP6, COX18, CCL3, ATAD3C, ADAM29, AC079248.1, GLRA3, MTND2P6, ITIH6, MYCT1, KIR2DS5, SHE, LMNTD1, VN1R33P, MUCL3, OR11A1, FLT4, DYNAP, DNAJB8, POTEC, GOLGA6L7, SRARP,
MTND2P8, UGT1A1, TPO, RP4-701O16.5, PCDHA4, SYCP1, RP11-386I23.1, ATP10B, SLC39A11, RP11-47I22.4, GBP5, SPP2, ANKRD20A8P, RP11-74M13.4, TAC4, AOC1, RP1-217P22.2, ACSM2B, EFCAB11, CCT7P2, GLIPR1L2, NDUFA9, EMX2, MTCO3P13, ARHGAP30,
GPR183, HLA-F, ANKS4B, BTNL9, FAM180B, AL049794.1, OLR1, RP11-551L14.4, SLC2A14, NF1P9, MTCO3P7, MTCO2P12, ACTG1P17, HEMGN, CYP1A2, MMRN2, MYO1F, OR11K1P, RP11-402K9.1, NR5A2, SIGLECL1, ERVV-2, FAM9A, KCNJ5, GRHL2,
ACR, ARL11, GIMAP6, C10orf53, MACC1, ACKR2, CD1A, CCT6B, OR4H6P, ARHGAP15, ARHGAP25, TMPRSS13, MTND6P17, CD226, AC013399.3, SLC11A1, TECRL, MTND2P25, CMSS1, FAM124B, SPATA21, C5AR1, RPS4XP5, ITGAD, R3HDM2P2,
RPL3L, MTCYBP16, SHC4, RP11-44D5.1, GPX6, FADS6, POTEI, CTC-281F24.3, STRC, ZCCHC4, SMR3A, OAS2, CPN2, ARL17A, KIAA2012, CDK4P1, RP5-1000K24.2, PLIN5, ADGRD1, RP11-44M6.3, CFHR3, RP11-97C18.1, OCM2, ST13P12, ANKLE1,
P2RY6, AP000705.8, WFDC11, OR1J4, RP11-167N24.3, CARM1LP, EPPIN, LRRC74B, AL596220.1, C4orf36, ATP1B4, LILRA6, SLC38A6, ANKRD20A5P, PTPRC, CYP2C9, KIR3DX1, RP11-693N9.2, ERICH3, RP11-375N15.1, SIRPG, GUSBP5, CHST12, MDH1B, RP11-61D1.3,
PTGIR, AC004980.9, CCDC144A, MCOLN2, MGAM, SMIM35, PLA2G7, TRPM8, KRT28, TRGV8, PRRG3, IGSF6, ZNF90P3, HLA-DRA, BEST3, CFAP251, SLC26A8, HNRNPA3P1, PKHD1L1, MTATP6P22, LCP2, MARCKSL1P2, RP11-460G11.2, ANKRD20A19P, C5orf58,
MTND5P3, REXO1L1P, WDR93, EXOC3L4, AL356289.1, TRIM51, ANKDD1B, C16orf54, CCNYL2, ZNF366, RP5-1063M23.3, DPPA4, SLC9B1P3, ANXA13, ZC3H12D, CYP4F8, SHOX, RP11-586D19.1, ALPK1, MCTP2, CLUHP4, CDH5, FAM216B, ATP5F1AP10, IL36B

Transcription factor: SOX7 (SRY-box transcription factor 7)
